immunodeficiency 73a with defective neutrophil chemotaxis and leukocytosis
Caenorhabditis elegans, Alliance of Genome Resources disease annotations

A combined immunodeficiency characterized by onset of recurrent infections in early infancy, leukocytosis, neutrophilia, decreased TCR excision circles, decreased neutrophil chemotaxis, and T-cell abnormalities that has material basis in heterozygous loss of function mutation in the RAC2 gene on chromosome 22q13.1.

Identifier: DOID:0112064
Synonyms: IMD73A; neutrophil immunodeficiency syndrome
Parent terms: is a autosomal dominant disease; is a combined immunodeficiency
Evidence codes: IEA electronic annotation

Associated genes (1):
- ced-10 (Ras-related protein ced-10): implicated via orthology, IEA based on RAC2 (Hsa)
